# 11-Beta-Hydroxylase Deficiency

Organism: Homo sapiens
Source: Harmonizome dataset DisGeNET Gene-Disease Associations
Set type: disease
Association: gene-disease associations curated from genetic association studies
Measurement: genetic association by data aggregation from genome-wide association and other genetic association studies

Genes (9):
- CYP11B1 (cytochrome P450 family 11 subfamily B member 1)
- CYP11B2 (cytochrome P450 family 11 subfamily B member 2)
- CYP21A2 (cytochrome P450 family 21 subfamily A member 2)
- CYP2B6 (cytochrome P450 family 2 subfamily B member 6)
- HSD17B6 (hydroxysteroid 17-beta dehydrogenase 6)
- POMC (proopiomelanocortin)
- PPIG (peptidylprolyl isomerase G)
- REN (renin)
- TXNRD1 (thioredoxin reductase 1)

Link: https://www.disgenet.org/browser/0/1/0/C3669121
